MP_ABNORMAL_LUNG_ALVEOLUS_DEVELOPMENT
Mus musculus, MSigDB 2026.2.Mm, Mammalian Phenotype Ontology

anomaly in the formation of the sacs for holding air in the lungs, which are formed by the terminal dilation of air passageways

Exact source: MP:0010995

Members (50):
- Atp23 (ATP23 metallopeptidase and ATP synthase assembly factor homolog)
- Bag6 (BCL2-associated athanogene 6)
- Cby1 (chibby family member 1, beta catenin antagonist)
- Cebpa (CCAAT/enhancer binding protein alpha)
- Cep135 (centrosomal protein 135)
- Cilk1 (ciliogenesis associated kinase 1)
- Cited2 (Cbp/p300-interacting transactivator, with Glu/Asp-rich carboxy-terminal domain, 2)
- Cldn18 (claudin 18)
- Creb1 (cAMP responsive element binding protein 1)
- Dhcr7 (7-dehydrocholesterol reductase)
- Egfr (epidermal growth factor receptor)
- Eln (elastin)
- Errfi1 (ERBB receptor feedback inhibitor 1)
- Fbln1 (fibulin 1)
- Fbn1 (fibrillin 1)
- Fgf10 (fibroblast growth factor 10)
- Fgfr2 (fibroblast growth factor receptor 2)
- Fgfr3 (fibroblast growth factor receptor 3)
- Foxf1 (forkhead box F1)
- Foxp2 (forkhead box P2)
- Gak (cyclin G associated kinase)
- Hbegf (heparin-binding EGF-like growth factor)
- Hif3a (hypoxia inducible factor 3, alpha subunit)
- Hopx (HOP homeobox)
- Hoxa5 (homeobox A5)
- Hyal3 (hyaluronoglucosaminidase 3)
- Lfng (LFNG O-fucosylpeptide 3-beta-N-acetylglucosaminyltransferase)
- Lmnb1 (lamin B1)
- Lyst (lysosomal trafficking regulator)
- Mmp14 (matrix metallopeptidase 14 (membrane-inserted))
- Mmp2 (matrix metallopeptidase 2)
- Mrap (melanocortin 2 receptor accessory protein)
- Neurod1 (neurogenic differentiation 1)
- Npas3 (neuronal PAS domain protein 3)
- Nr3c1 (nuclear receptor subfamily 3, group C, member 1)
- Pdgfa (platelet derived growth factor, alpha)
- Pecam1 (platelet/endothelial cell adhesion molecule 1)
- Pkdcc (protein kinase domain containing, cytoplasmic)
- Ptges3 (prostaglandin E synthase 3)
- Rarb (retinoic acid receptor, beta)
- Rc3h2 (ring finger and CCCH-type zinc finger domains 2)
- Rcn3 (reticulocalbin 3, EF-hand calcium binding domain)
- Safb (scaffold attachment factor B)
- Slc7a7 (solute carrier family 7 (cationic amino acid transporter, y+ system), member 7)
- Tgfb3 (transforming growth factor, beta 3)
- Timp3 (tissue inhibitor of metalloproteinase 3)
- Tmem132a (transmembrane protein 132A)
- Tmem38b (transmembrane protein 38B)
- Tmtc3 (transmembrane and tetratricopeptide repeat containing 3)
- Wwtr1 (WW domain containing transcription regulator 1)
